# cytoskeleton organization

Organism: Drosophila melanogaster
Source: Gene Ontology annotations
Aspect: biological process
Further genes annotated only to more specific terms: 599
Evidence codes: IBA biological aspect of ancestor; IDA direct assay; IEA electronic annotation; IMP mutant phenotype; ISS sequence or structural similarity; TAS traceable author statement

A process that is carried out at the cellular level which results in the assembly, arrangement of constituent parts, or disassembly of cytoskeletal structures.

Genes annotated directly (13):
- Sb (Stubble): involved in, IMP PMID:7685111
- mael (maelstrom): involved in, TAS PMID:11700288
- alpha-Spec (alpha Spectrin): involved in, IMP PMID:38690064
- ninaC (neither inactivation nor afterpotential C): involved in, IMP PMID:1569127
- Hem (HEM-protein): involved in, IMP PMID:10766742
- Lrch (Leucine-rich-repeats and calponin homology domain protein): involved in, ISS
- mbc (myoblast city): involved in, IMP PMID:9245788
- RanBPM (Ran-binding protein M): involved in, IDA PMID:18762575; IBA
- ovo (ovo): involved in, IMP PMID:12915226
- Pten (Phosphatase and tensin homolog): involved in, IMP PMID:10617573
- mbt (mushroom bodies tiny): involved in, TAS PMID:12490550
- rib (ribbon): involved in, TAS PMID:12147138
- Moe (Moesin): involved in, TAS PMID:15183186

Genes annotated directly: involved in, IEA (19):
- Svil (Supervillin)
- betaTub60D (beta-Tubulin at 60D)
- qua (quail)
- betaTub97EF (beta-Tubulin at 97EF)
- Arp10 (Actin-related protein 10)
- Jupiter (jupiter)
- betaTub56D (beta-Tubulin at 56D)
- ft (fat)
- Arp53D (Actin-related protein 53D)
- Frl (Formin-like)
- kug (kugelei)
- alphaTub67C (alpha-Tubulin at 67C)
- capt (capulet)
- gek (genghis khan)
- Unc-115a (Uncoordinated 115a)
- LamC (Lamin C)
- mwh (multiple wing hairs)
- Strn-Mlck (Stretchin-Mlck)
- lark (lark)

Genes annotated directly: involved in, IBA (6):
klar CAP Synd psidin Strip l(3)05822

Identifier: GO:0007010
Synonyms: cytoskeleton organisation
Parent terms: is a organelle organization
Child terms with annotated genes: microtubule cytoskeleton organization (382); actin cytoskeleton organization (270); cortical cytoskeleton organization (77); establishment or maintenance of cytoskeleton polarity (47); septin cytoskeleton organization (3); intermediate filament cytoskeleton organization (3); cytoskeletal rearrangement involved in phagocytosis, engulfment (1); postsynaptic cytoskeleton organization (2)
